GO term: sprouting angiogenesis
Species: Xenopus laevis
Database: Gene Ontology annotations
Description: The extension of new blood vessels from existing vessels into avascular tissues, this process includes the specialization of endothelial cells into leading tip and stalk cells, proliferation and migration of the endothelial cells and cell adhesion resulting in angiogenic sprout fusion or lumen formation.
Identifier: GO:0002040
Parent terms: is a angiogenesis
Child terms with annotated genes: cell migration involved in sprouting angiogenesis (2)
Aspect: biological process
Evidence codes: IEA electronic annotation; ISS sequence or structural similarity

Genes annotated directly (6):
- e2f7.L (E2F transcription factor 7 L homeolog): acts upstream of or within, IEA
- e2f7.S (E2F transcription factor 7 S homeolog): acts upstream of or within, IEA
- e2f8.L (E2F transcription factor 8 L homeolog): acts upstream of or within, IEA
- jmjd6.L (jumonji domain containing 6 L homeolog): acts upstream of or within, ISS
- jmjd6.S (jumonji domain containing 6 S homeolog): acts upstream of or within, ISS
- loxl2.L (lysyl oxidase like 2 L homeolog): acts upstream of or within, ISS

Further genes annotated to more specific terms (2):
srf.L srf.S
